mitral valve morphogenesis
Rattus norvegicus, Gene Ontology annotations

The process in which the structure of the mitral valve is generated and organized.

Identifier: GO:0003183
Parent terms: is a atrioventricular valve morphogenesis; part of mitral valve development
Child terms with annotated genes: mitral valve formation (4)
Aspect: biological process
Evidence codes: IEA electronic annotation; ISO sequence orthology

Genes annotated directly (5):
- Adamts19 (ADAM metallopeptidase with thrombospondin type 1 motif, 19): involved in, IEA; ISO
- Bmpr1a (bone morphogenetic protein receptor type 1A): involved in, IEA; ISO
- Dchs1 (dachsous cadherin-related 1): acts upstream of or within, ISO | involved in, IEA; ISO
- Naglu (N-acetyl-alpha-glucosaminidase): acts upstream of or within, ISO
- Smad6 (SMAD family member 6): involved in, IEA; ISO

Genes annotated directly: involved in, ISO (6):
Acvr1, Axin2, Bmpr2, Efna1, Sox4, Twist1

Further genes annotated to more specific terms (3):
Notch1, Zfpm2, Zfpm1
